Mesocentrotus franciscanus: curated Gene Ontology annotations
Source: UniProt-GOA
Evidence codes: ISS sequence or structural similarity

ATP hydrolysis activity (molecular function, GO:0016887)
- P69004 (Actin-15B): enables, ISS
- P10990 (Actin-15A): enables, ISS
